# Fatigable weakness of respiratory muscles

Organism: Homo sapiens
Source: DisGeNET, all sources
Class: Finding

Score 0.1 to 0.3 (60):
- ACTA1 (actin alpha 1, skeletal muscle)
- ANG (angiogenin)
- ANXA11 (annexin A11)
- CFAP410 (cilia and flagella associated protein 410)
- CACNA1S (calcium voltage-gated channel subunit alpha1 S)
- CCNF (cyclin F)
- CFL2 (cofilin 2)
- CHRNA1 (cholinergic receptor nicotinic alpha 1 subunit)
- CHRNB1 (cholinergic receptor nicotinic beta 1 subunit)
- CHRND (cholinergic receptor nicotinic delta subunit)
- CHRNE (cholinergic receptor nicotinic epsilon subunit)
- COL13A1 (collagen type XIII alpha 1 chain)
- DAO (D-amino acid oxidase)
- DCTN1 (dynactin subunit 1)
- DES (desmin)
- EPHA4 (EPH receptor A4)
- ERBB4 (erb-b2 receptor tyrosine kinase 4)
- FUS (FUS DNA/RNA binding protein)
- GLE1 (GLE1 RNA export mediator)
- HNRNPA1 (heterogeneous nuclear ribonucleoprotein A1)
- LRP4 (LDL receptor related protein 4)
- MUSK (muscle associated receptor tyrosine kinase)
- NEB (nebulin)
- NEFH (neurofilament heavy chain)
- NEK1 (NIMA related kinase 1)
- PFN1 (profilin 1)
- PON1 (paraoxonase 1)
- PON2 (paraoxonase 2)
- PON3 (paraoxonase 3)
- PRPH (peripherin)
- RAPSN (receptor associated protein of the synapse)
- ATXN2 (ataxin 2)
- SCN4A (sodium voltage-gated channel alpha subunit 4)
- SOD1 (superoxide dismutase 1)
- TPM2 (tropomyosin 2)
- VCP (valosin containing protein)
- TAF15 (TATA-box binding protein associated factor 15)
- SQSTM1 (sequestosome 1)
- VAPB (VAMP associated protein B and C)
- MATR3 (matrin 3)
- FIG4 (FIG4 phosphoinositide 5-phosphatase)
- KCNE3 (potassium voltage-gated channel subfamily E regulatory subunit 3)
- OPTN (optineurin)
- KLHL41 (kelch like family member 41)
- PPARGC1A (PPARG coactivator 1 alpha)
- UNC13A (unc-13 homolog A)
- TARDBP (TAR DNA binding protein)
- CHMP2B (charged multivesicular body protein 2B)
- TBK1 (TANK binding kinase 1)
- UBQLN2 (ubiquilin 2)
- RRM2B (ribonucleotide reductase regulatory TP53 inducible subunit M2B)
- TREM2 (triggering receptor expressed on myeloid cells 2)
- GLT8D1 (glycosyltransferase 8 domain containing 1)
- LMOD3 (leiomodin 3)
- C9orf72 (C9orf72-SMCR8 complex subunit)
- AK9 (adenylate kinase 9)
- RNASEH1 (ribonuclease H1)
- DOK7 (docking protein 7)
- AGRN (agrin)
- CHCHD10 (coiled-coil-helix-coiled-coil-helix domain containing 10)

UMLS: C4022587
